Organism: Rattus norvegicus
Source: miEAA, GO Annotations indirect mature

microRNAs (3):
rno-miR-133a-5p rno-miR-141-3p rno-miR-200a-3p

microRNA set: apical junction complex (GO:0043296)
